Organism: Homo sapiens
Source: miEAA, miRTarBase mature

microRNAs (22):
hsa-miR-298, hsa-miR-340-3p, hsa-miR-433-5p, hsa-miR-4684-5p, hsa-miR-498-5p, hsa-miR-548ac, hsa-miR-548ae-3p, hsa-miR-548ah-3p, hsa-miR-548aj-3p, hsa-miR-548am-3p, hsa-miR-548ao-3p, hsa-miR-548aq-3p, hsa-miR-548bb-3p, hsa-miR-548d-3p, hsa-miR-548h-3p, hsa-miR-548j-3p, hsa-miR-548x-3p, hsa-miR-548z, hsa-miR-6771-3p, hsa-miR-6827-3p, hsa-miR-9-5p, hsa-miR-98-5p

microRNA set: KCNJ15
